Organism: Danio rerio
Source: Alliance of Genome Resources disease annotations
Evidence codes: IEA electronic annotation

Associated genes (1):
- dnaaf11 (dynein axonemal assembly factor 11): implicated via orthology, IEA based on DNAAF11 (Hsa), Dnaaf11 (Mmu)

Disease: primary ciliary dyskinesia 19
A primary ciliary dyskinesia that is characterized by autosomal recessive inheritance with outer and inner dynein arm defect, chronic sinopulmonary infections, asthenospermia, and immotile cilia and has material basis in homozygous mutation in the LRRC6 gene on chromosome 8q24.
Identifier: DOID:0110608
Synonyms: CILD19; DNAAF11-RELATED CONDITION; primary ciliary dyskinesia 19 with or without situs inversus
Parent terms: is a primary ciliary dyskinesia
